Organism: Homo sapiens
Source: Enrichr library huMAP
Set type: proteins that physically interact with the named protein or belong to its complex
Resource: http://proteincomplexes.org/

Genes (13):
DAP3, MRPS18B, MRPS21, MRPS22, MRPS23, MRPS25, MRPS26, MRPS27, MRPS28, MRPS33, MRPS35, MRPS7, MRPS9

Gene list: MRPS14
